DMRT1 (doublesex and mab-3 related transcription factor 1)
Homo sapiens, ChEA3 tissue library, fibroblast

Content: genes co-expressed with the factor in samples of this tissue

Co-expressed genes (300):
RP4-657E11.10, AC098614.1, MTND3P25, TIPIN, FAM9B, PSMD10P2, MTATP6P2, RP11-586D5.3, ARSK, MTCYBP19, STRADA, ST7L, AC009977.1, USP29, PACRG, HMGB3P20, AC024060.1, RP11-849F2.10, SMUG1, FMO9P, SLC25A15, MTCO1P6, GNB5, APOBEC3D, DCD,
RPL29P33, GPR26, PRR34, RP5-1063M23.3, SLC4A1APP2, OR1AB1P, RP11-506B6.5, AC013262.1, RP4-604A21.1, AMD1P2, NENFP1, NRM, SH2D1B, RP4-612B15.2, TFR2, NEUROD2, RP11-74B21.1, RP11-1113L8.6, RP11-216N14.10, RPS27P16, RPL26L1, SOCS5P3, TXK, RPL7P43, CTD-2272D18.2,
AC079248.1, IGHVII-23-1, IARS2P1, IFITM9P, RP11-99A14.1, RPS24P18, C3AR1, CH17-125A10.1, AC006509.7, RPS26P56, TMEM105, CTC-281F24.3, DUOX1, NPM1P40, RP11-575G13.2, PHF11, AC093826.1, PLA2G4B, CD209, Z97634.3, LRMDA, AL645728.1, OR1J4, VAV1, IPO4,
RP11-846F4.6, MRPS31P2, MIOX, AC069542.1, INGX, ITGA2B, PRELID3A, PIGR, FCRL2, DAP3P2, PINLYP, BNIP3P28, GS1-111G14.1, RP3-499B10.3, FAM231D, AL355480.3, BNIP3P27, ATP13A5, MCOLN2, G6PC2, AC092933.4, SEPTIN14P8, SULT2A1, OSBP, AC005086.2,
ABC13-48559800H2.2, CIROZ, RP1L1, ACER1, RP11-529J17.3, MRPS18C, AC022210.2, MTCO1P18, SH2D6, QRSL1, MTATP8P1, RP11-231P20.2, RPL12P41, CLEC3A, MPND, AL691477.1, RENBP, LRRC10, AC004076.7, ZC3HC1, NOS2P3, RPL21P5, PWP1, RP11-420J11.1, RP11-476B13.2,
RP11-345J13.1, C1orf162, TLL2, AL353662.1, MED10, AC004953.1, FBXW10, CA1, AC006033.22, CFAP44, GTSF1, CABP4, MPRIPP1, PIAS3, GSTA4, CH17-184J24.1, RPL21P135, SCOCP1, CDH17, SMIM5, PHPT1, SMPD3, ST6GALNAC1, EEF1A1P2, SERHL2,
RP11-531F16.3, ANKRD30BP2, RASSF6, NLRP12, KB-1042C11.1, PIWIL1, AC007347.1, MTND1P10, NBPF14, RP11-161H23.10, KLC3, ABCA17P, CEACAM22P, AC156455.2, RP11-492D6.3, RP9P, SENP7, TAS2R4, A2ML1, ZCWPW2, KLK10, TMC1, HMGN2P46, MROH7-TTC4, ITIH4,
SHC1P2, MTCO2P2, RGS17P1, ZNF292, FRMPD2, LILRB4, MYCBPAP, DMC1, FOXI3, TERB2, MT2P1, PYGM, FBXW12, SURF1, ZNF665, THYN1, MYOM3, OTOG, P2RX3, RP11-196I18.3, CLLU1, GFI1B, RSPH10B, SNX18P10, RP11-7F17.1,
GOLGA8M, RSPH10B2, CTB-159G17.3, AP3S2, RP4-609E1.2, RP11-337C18.4, IKZF3, OR7E104P, ZNF396, FAM133CP, FPR2, CATSPERB, CA6, PGCKA1, RP11-488L18.6, TTC16, SLC22A10, GTF2H2B, ZNF283, RP11-346I3.2, HSP90AB4P, SIDT1, ZNF674, ZNF157, RP11-1110J8.1,
HP, TNFRSF17, TMEM154, RASL10B, POTEH, RP11-74M13.4, LIPT1, RP11-1099M24.8, FTLP19, HTR3B, RP11-359M6.2, METTL21EP, RP11-445P17.6, RP11-324J13.1, RP11-472I20.6, FCN1, SLC36A2, ARHGDIG, ANXA13, AOAH, HAMP, MEFV, ZNF563, PAEP, DMBT1L1,
ZNF440, OTUD6A, HEXD, CYP1A2, AK7, ARHGAP11A, CICP7, RP13-130D24.1, RP11-307A17.2, CASP10, AL354828.2, TNFRSF9, AMD1P4, CEACAMP6, ZNF230, RNF207, PAN3, TFF2, C16orf95, UBE2Q2P2, ATP5F1EP2, RNF223, KIF19, AC012493.1, AC016712.1,
CYP4F62P, MTATP8P2, CD300LD, WDR97, RP11-64C12.3, RAB11FIP2, MT-CO2, STAT5A, FGF22, TASL, FRMPD3, LMNTD1, PRR19, RP11-16F15.2, ERN2, COX7BP2, CYP2B7P, RPL12P44, PSPN, IGHVII-30-43, MSRB1, MTCO2P11, TMEM101, EIF3EP2, UNC13C
